# Tumor suppressor activity of SMARCB1

Organism: Homo sapiens
Source: Harmonizome dataset WikiPathways Pathways 2024
Set type: pathway
Association: protein-pathway associations from curated pathways
Measurement: association by literature curation

Genes (31):
- ACTL6A (actin like 6A)
- ACTL6B (actin like 6B)
- ARID1A (AT-rich interaction domain 1A)
- ARID1B (AT-rich interaction domain 1B)
- CDK4 (cyclin dependent kinase 4)
- CDK6 (cyclin dependent kinase 6)
- CDKN2A (cyclin dependent kinase inhibitor 2A)
- DPF1 (double PHD fingers 1)
- DPF2 (double PHD fingers 2)
- DPF3 (double PHD fingers 3)
- EED (embryonic ectoderm development)
- EZH2 (enhancer of zeste 2 polycomb repressive complex 2 subunit)
- GLI1 (GLI family zinc finger 1)
- GLI2 (GLI family zinc finger 2)
- GLI3 (GLI family zinc finger 3)
- GLI4 (GLI family zinc finger 4)
- H3-3A (H3.3 histone A)
- H3-3B (H3.3 histone B)
- PTCH1 (patched 1)
- RB1 (RB transcriptional corepressor 1)
- RBBP4 (RB binding protein 4, chromatin remodeling factor)
- SMARCA4 (SWI/SNF related BAF chromatin remodeling complex subunit ATPase 4)
- SMARCB1 (SWI/SNF related BAF chromatin remodeling complex subunit B1)
- SMARCC1 (SWI/SNF related BAF chromatin remodeling complex subunit C1)
- SMARCC2 (SWI/SNF related BAF chromatin remodeling complex subunit C2)
- SMARCD1 (SWI/SNF related BAF chromatin remodeling complex subunit D1)
- SMARCD2 (SWI/SNF related BAF chromatin remodeling complex subunit D2)
- SMARCD3 (SWI/SNF related BAF chromatin remodeling complex subunit D3)
- SMARCE1 (SWI/SNF related BAF chromatin remodeling complex subunit E1)
- SMO (smoothened, frizzled class receptor)
- SUZ12 (SUZ12 polycomb repressive complex 2 subunit)

Link: https://www.wikipathways.org/pathways/WP4204.html
